Organism: Homo sapiens
Source: Enrichr library PhenGenI Association 2021
Set type: genes mapped to variants associated with a trait
Resource: https://www.ncbi.nlm.nih.gov/gap/phegeni

Genes (32):
- ADCY1 (adenylate cyclase 1)
- ANKRD50 (ankyrin repeat domain 50)
- BRD7 (bromodomain containing 7)
- CDH10 (cadherin 10)
- CTDSP1 (CTD small phosphatase 1)
- CYB5AP4 (cytochrome b5 type A pseudogene 4)
- ELL (elongation factor for RNA polymerase II)
- FAT4 (FAT atypical cadherin 4)
- GABRA6 (gamma-aminobutyric acid type A receptor subunit alpha6)
- GABRB2 (gamma-aminobutyric acid type A receptor subunit beta2)
- GYPA (glycophorin A (MNS blood group))
- HAS2-AS1 (HAS2 antisense RNA 1)
- KRT18P3 (keratin 18 pseudogene 3)
- LINC00290 (long independently transcribed non-coding RNA 290)
- LINGO2 (leucine rich repeat and Ig domain containing 2)
- LOC90768
- LOXL1 (lysyl oxidase like 1)
- MGC27382 (uncharacterized MGC27382)
- MIR26B (microRNA 26b)
- MRPS36P3 (mitochondrial ribosomal protein S36 pseudogene 3)
- NAT2 (N-acetyltransferase 2)
- OPCML (opioid binding protein/cell adhesion molecule like)
- PRDM6 (PR/SET domain 6)
- PRDM9 (PR/SET domain 9)
- PSD3 (pleckstrin and Sec7 domain containing 3)
- PTPRG (protein tyrosine phosphatase receptor type G)
- RBMX2P4 (RBMX2 pseudogene 4)
- RPL26P21 (ribosomal protein L26 pseudogene 21)
- SNORD115-43 (small nucleolar RNA, C/D box 115-43)
- SNORD115-44 (small nucleolar RNA, C/D box 115-44)
- SUMO1P5 (SUMO1 pseudogene 5)
- VEZF1 (vascular endothelial zinc finger 1)

Set: Fluorescence
